Neomys fodiens: curated Gene Ontology annotations
Source: UniProt-GOA
Evidence codes: ISS sequence or structural similarity

mitochondrial inner membrane (cellular component, GO:0005743)
- MT-CYB (Cytochrome b): located in, ISS
